Organism: Mus musculus
Source: CellMarker 2.0
Tissue: Breast
Condition: Breast Cancer

Marker genes (6):
- Gsr (glutathione reductase): reported as Gr1; experiment (PMID 31444334)
- S100a8/9: experiment (PMID 35201318)
- Cd14 (CD14 antigen): experiment (PMID 35201318)
- Cd84 (CD84 antigen): review (PMID 32086381)
- Itgam (integrin alpha M): experiment (PMID 35201318)
- Sparc (secreted acidic cysteine rich glycoprotein): experiment (PMID 31281314)

Cell type: Myeloid derived suppressor cell (MDSC), Breast, Breast Cancer
Cell Ontology: CL:0000889
Papers: SPARC Is a New Myeloid-Derived Suppressor Cell Marker Licensing Suppressive Activities. Frontiers in immunology 2019 (PMID 31281314) | Single-cell profiling guided combinatorial immunotherapy for fast-evolving CDK4/6 inhibitor-resistant HER2-positive breast cancer. Nature communications 2019 (PMID 31444334) | Defining the emergence of myeloid-derived suppressor cells in breast cancer using single-cell transcriptomics. Science immunology 2020 (PMID 32086381) | Entinostat Decreases Immune Suppression to Promote Antitumor Responses in a HER2+ Breast Tumor Microenvironmen. Cancer immunology research 2022 (PMID 35201318)
